Organism: Drosophila melanogaster
Source: Alliance of Genome Resources disease annotations
Evidence codes: IEA electronic annotation

Associated genes (2):
- Prosbeta2 (Proteasome beta2 subunit): implicated via orthology, IEA based on PSMB10 (Hsa)
- Prosbeta2R2 (Proteasome beta2 subunit-related 2): implicated via orthology, IEA based on PSMB10 (Hsa)

Disease: proteosome-associated autoinflammatory syndrome 5
A proteasome-associated autoinflammatory syndrome that is characterized by recurrent, polymorphic disseminated cutaneous rash with annular lesions, non-specific lymphocytic infiltration, fever, failure to thrive, persistent hepatosplenomegaly, emaciated face, long slender fingers, levated acute-phase reactants and microcytic anemia and that has material basis in homozygous mutation in the PSMB10 gene on chromosome 16q22.
Identifier: DOID:0060919
Synonyms: PRAAS5; PROTEASOME-ASSOCIATED AUTOINFLAMMATORY SYNDROME 5
Parent terms: is a autosomal recessive disease; is a proteasome-associated autoinflammatory syndrome
